abnormal granulocyte monocyte progenitor cell morphology
Mus musculus, Mouse Genome Informatics, Mammalian Phenotype annotations of single-gene genotypes

any structural anomaly of a hematopoietic progenitor cell that is committed to the granulocyte and monocyte lineages; these cells are CD123-positive, and do not express Gata1 or Gata2 but do express C/EBPa, and Pu.1

Identifier: MP:0013694
Synonyms: abnormal CFU-GM morphology; abnormal colony forming unit granulocyte macrophage morphology; abnormal GMP morphology; abnormal granulocyte-macrophage progenitor morphology; abnormal granulocyte/monocyte precursor morphology; abnormal granulocyte/monocyte progenitor morphology
Parent terms: is a abnormal myeloid cell morphology; is a abnormal bone marrow hematopoietic cell morphology; is a abnormal hematopoietic precursor cell morphology
Child terms with annotated genes: abnormal granulocyte monocyte progenitor cell number (12)

Genes whose perturbation gives this phenotype (1):
- Ang (angiogenin, ribonuclease, RNase A family, 5): Ang<tm1Dats>/Ang<tm1Dats> PMID:27518564

Further genes annotated to more specific terms (12):
- Crbn (cereblon)
- Fanci (Fanconi anemia, complementation group I)
- Tcim (transcriptional and immune response regulator)
- Kras (Kras proto-oncogene, GTPase)
- Angptl7 (angiopoietin-like 7)
- Pdia6 (protein disulfide isomerase associated 6)
- Ifng (interferon gamma)
- Ercc1 (excision repair cross-complementing rodent repair deficiency, complementation group 1)
- Dhfr (dihydrofolate reductase)
- Bloc1s2 (biogenesis of lysosomal organelles complex-1, subunit 2)
- Ociad1 (OCIA domain containing 1)
- Zfand2b (zinc finger, AN1 type domain 2B)
